# ZNF155 (zinc finger protein 155)

Organism: Homo sapiens
Source: ChEA3 tissue library, urinary
Content: genes co-expressed with the factor in samples of this tissue

Co-expressed genes (300):
ZNF227, ZNF45, ZNF711, ZNF221, RFX6, AC005307.3, UBA2, FBXL21P, KLHL15, TRMT11, ZNF226, ZNF607, ZNF146, COCH, TASOR2, RFC3, ADGRV1, ZNF30, TBX18, ZNF420, NUP155, RIF1, IRS4, ADAMTS20, PDCD11,
NUP58, SCML1, XPO4, RTTN, SACS, ZFP30, VWDE, YTHDC2, BRIP1, MDN1, SRSF2, ZNF222, BRCA2, RNGTT, NOL4, MAP3K7, USP32P2, DPY19L3, FANCM, MTMR7, EIF4A1, SRSF1, FANCB, ASCC3, NCR3LG1,
ZNF529, PARPBP, ZNF181, SASS6, RP11-564D11.3, TXNDC16, NOL11, CCNT1, RANBP2, GPR151, KIF20B, SYT9, ANAPC1, EPHA7, ZDBF2, ATAD2, ZNF112, GTF3C3, TCERG1, PHIP, TRIM9, CHD8, PRKDC, USP45, LONRF2,
TMPO, KNTC1, KRR1, POLA1, NR2C1, TPP2, SLF1, ZNF8-ERVK3-1, FAM184A, NEDD1, BLM, SLFN11, RLIM, CENPF, TTK, CHD1, ZNF224, FANCI, WDR75, ZNF569, RAD18, EME1, KNL1, URI1, NOC3L,
RP11-746P2.3, RP11-313C15.2, ZBTB24, DNA2, XPO5, PHB2, MED12L, ZNF749, DGKE, ZNF507, USP9X, ZNF594, ZUP1, MACF1, ZBTB33, PRPF39, TAF2, PMCH, WDR36, FIGNL1, DOP1A, HEATR6, PANK3, CDK1, ABCB10,
RP6-24A23.6, GFM2, ATAD1, ICE1, KIF23, TNPO1, SKIC3, PM20D2, KPNB1, ZNF180, C6orf120, MRPS30, TOP2A, EDRF1, CTC-471F3.5, ERCC3, ASPM, DDX3X, LIG3, DNM1L, UTP20, RBM15, ZNF260, RP11-22B23.1, SRPK1,
G2E3, GREB1L, DHX9, SYNCRIP, PAX3, CEBPG, PHKA1, PGM3, ERI2, FANCD2, KIAA1586, TDG, TUBE1, OVOL3, CEP295, CTNNB1, LRPPRC, ZNF461, SYCP2L, LARS1, CCNC, TSR1, EFL1P1, NUP133, CHML,
DICER1, SMG8, NDC1, ZNF887P, RP11-1152B5.1, DDX12P, FRMPD4, MCOLN3, ATP11C, METTL3, PRPF40A, DDX20, RP11-573D15.1, RHOQP1, CPAP, XRCC5, FAXC, IBTK, RPAP3, RAD1, TOPBP1, CREBZF, ELOVL4, PDCD2L, MSH6,
MKI67, PDCD2, DST, BUB3, FAM169A, PRKD3, THOC1, CCDC144BP, DUTP2, SARS2, SAT1, CCNE1, POLE2, PHF3, WDR33, TMEM170B, TMX1, ZNF449, ARL5B, AL133244.1, PCYOX1L, MCM3, RARS2, EMB, RP11-673D15.9,
CLTC, JADE3, UBE3D, CCDC138, BTAF1, ELAC2, MCMBP, TRUB1, TFAM, XPOT, GPR63, TARS1, NEMP1, ZNF510, DCLRE1A, GTF3C1, DUS1L, VWC2L, POP4, ZSCAN12, CPLANE1, SDHAP3, FIRRM, SELENOI, PRP4K,
DEPDC1, TICRR, SMC1A, CEP350, TXLNG, PMAIP1, SRSF7, SIX4, CDC27, PCID2, FASTKD3, KIF11, TYW2, RHOXF1P1, GOPC, TMX3, ZNF223, DCP2, PRDM13, CAND1, IDI1, RLIG1, PTCD3, ALG6, METTL23,
NAA25, EXOSC10, ZNF543, TARBP1, POLR1B, ZFR, PIGW, TLX1, HAUS1P3, G3BP1, HEATR1, INTS2, AARS2, APC, SLC35F1, GEN1, WDR88, TAS2R15P, CENPE, LTA4H, LBR, BMI1, ZNF416, NUP88, DARS2
